Organism: Xenopus laevis
Source: Alliance of Genome Resources disease annotations
Evidence codes: IEA electronic annotation

Associated genes (2):
- nfu1.S (NFU1 iron-sulfur cluster scaffold S homeolog): implicated via orthology, IEA based on NFU1 (Hsa)
- nfu1.L (NFU1 iron-sulfur cluster scaffold L homeolog): implicated via orthology, IEA based on NFU1 (Hsa)

Disease: multiple mitochondrial dysfunctions syndrome 1
A multiple mitochondrial dysfunctions syndrome that is characterized by weakness, respiratory failure, lack of neurologic development, lactic acidosis, and early death, and has material basis in autosomal recessive inheritance of homozygous or compound heterozygous mutation in the NFU1 iron-sulfur cluster scaffold gene on chromosome 2p13.
Identifier: DOID:0080133
Synonyms: MMDS1; NFU1 deficiency; NFU1-related condition
Parent terms: is a autosomal recessive disease; is a multiple mitochondrial dysfunctions syndrome
